# {attention deficit-hyperactivity disorder}

Organism: Homo sapiens
Source: Harmonizome dataset OMIM Gene-Disease Associations
Set type: phenotype
Association: gene-phenotype associations by literature evidence for phenotype-causing gene mutations
Measurement: association by literature curation

A behavior disorder originating in childhood in which the essential features are signs of developmentally inappropriate inattention, impulsivity, and hyperactivity. Although most individuals have symptoms of both inattention and hyperactivity-impulsivity, one or the other pattern may be predominant. The disorder is more frequent in males than females. Onset is in childhood. Symptoms often attenuate during late adolescence although a minority experience the full complement of symptoms into mid-adulthood. (From DSM-IV) (Experimental Factor Ontology, EFO_0003888)

Genes (5):
- ADHD1 (Attention deficit-hyperactivity disorder, susceptibility to, 1)
- ADHD2 (Attention deficit-hyperactivity disorder, susceptibility to, 2)
- ADHD3 (Attention deficit-hyperactivity disorder, susceptibility to, 3)
- ADHD4 (Attention deficit-hyperactivity disorder, susceptibility to, 4)
- DRD4 (dopamine receptor D4)

Link: http://www.omim.org/entry/143465
